Gene list: hepatoma ascites cell line
Species: Homo sapiens
Database: Harmonizome dataset TISSUES Text-mining Tissue Protein Expression Evidence Scores
Set type: tissue
Association: protein-tissue associations from automated text-mining of biomedical literature
Measurement: association by text-mining

Genes (88):
- TAT (tyrosine aminotransferase)
- HCCAT5 (hepatocellular carcinoma associated transcript 5)
- ODC1 (ornithine decarboxylase 1)
- OAZ3 (ornithine decarboxylase antizyme 3)
- NR3C1 (nuclear receptor subfamily 3 group C member 1)
- SMS (spermine synthase)
- INSR (insulin receptor)
- GMEB2 (glucocorticoid modulatory element binding protein 2)
- SRM (spermidine synthase)
- GMEB1 (glucocorticoid modulatory element binding protein 1)
- PAIP1 (poly(A) binding protein interacting protein 1)
- SLC25A3 (solute carrier family 25 member 3)
- PLG (plasminogen)
- INS (insulin)
- OAZ2 (ornithine decarboxylase antizyme 2)
- CYGB (cytoglobin)
- GLUL (glutamate-ammonia ligase)
- TTC34 (tetratricopeptide repeat domain 34)
- NDC1 (NDC1 transmembrane nucleoporin)
- OAZ1 (ornithine decarboxylase antizyme 1)
- DIO1 (iodothyronine deiodinase 1)
- AMFR (autocrine motility factor receptor)
- PNPO (pyridoxamine 5'-phosphate oxidase)
- AADACL3 (arylacetamide deacetylase like 3)
- FADS1 (fatty acid desaturase 1)
- CST6 (cystatin E/M)
- MAP2K4 (mitogen-activated protein kinase kinase 4)
- PFKFB2 (6-phosphofructo-2-kinase/fructose-2,6-biphosphatase 2)
- DEAF1 (DEAF1 transcription factor)
- ALB (albumin)
- TRIM47 (tripartite motif containing 47)
- RCHY1 (ring finger and CHY zinc finger domain containing 1)
- LGALS8 (galectin 8)
- MAD2L2 (mitotic arrest deficient 2 like 2)
- TF (transferrin)
- FTL (ferritin light chain)
- SCN2A (sodium voltage-gated channel alpha subunit 2)
- FTH1 (ferritin heavy chain 1)
- TTR (transthyretin)
- ALAD (aminolevulinate dehydratase)
- SYK (spleen associated tyrosine kinase)
- ASAH1 (N-acylsphingosine amidohydrolase 1)
- HTR2A (5-hydroxytryptamine receptor 2A)
- SMPD1 (sphingomyelin phosphodiesterase 1)
- PLAT (plasminogen activator, tissue type)
- EPO (erythropoietin)
- TSN (translin)
- ALDH3A1 (aldehyde dehydrogenase 3 family member A1)
- MLC1 (modulator of VRAC current 1)
- HP (haptoglobin)
- SIL1 (SIL1 nucleotide exchange factor)
- CXCL3 (C-X-C motif chemokine ligand 3)
- HPR (haptoglobin-related protein)
- CTNNBIP1 (catenin beta interacting protein 1)
- H2AC20 (H2A clustered histone 20)
- H2AC19 (H2A clustered histone 19)
- H2AC18 (H2A clustered histone 18)
- KCNK2 (potassium two pore domain channel subfamily K member 2)
- HK1 (hexokinase 1)
- WIPF2 (WAS/WASL interacting protein family member 2)
- BCKDHB (branched chain keto acid dehydrogenase E1 subunit beta)
- DSC3 (desmocollin 3)
- AKR1A1 (aldo-keto reductase family 1 member A1)
- TSHR (thyroid stimulating hormone receptor)
- NOVA2 (NOVA alternative splicing regulator 2)
- BMP2K (BMP2 inducible kinase)
- GGT2P (gamma-glutamyltransferase 2, pseudogene)
- GUK1 (guanylate kinase 1)
- PSCA (prostate stem cell antigen)
- PGD (phosphogluconate dehydrogenase)
- TERF1 (telomeric repeat binding factor 1)
- PAOX (polyamine oxidase)
- GGT1 (gamma-glutamyltransferase 1)
- AP2M1 (adaptor related protein complex 2 subunit mu 1)
- DEXI (Dexi homolog)
- ASGR2 (asialoglycoprotein receptor 2)
- ASGR1 (asialoglycoprotein receptor 1)
- PRSS21 (serine protease 21)
- PFKFB3 (6-phosphofructo-2-kinase/fructose-2,6-biphosphatase 3)
- ARHGEF12 (Rho guanine nucleotide exchange factor 12)
- MCRIP2 (MAPK regulated corepressor interacting protein 2)
- PTCH1 (patched 1)
- GOT2 (glutamic-oxaloacetic transaminase 2)
- THRSP (thyroid hormone responsive)
- FGR (FGR proto-oncogene, Src family tyrosine kinase)
- CRP (C-reactive protein)
- TNF (tumor necrosis factor)
- NAAA (N-acylethanolamine acid amidase)
